# Self-reported heart attack/myocardial infarction 20002 1075

Organism: Homo sapiens
Source: Enrichr library UK Biobank GWAS v1
Set type: genes mapped to variants associated with a trait
Resource: https://www.ukbiobank.ac.uk/tag/gwas/

Genes (15):
- APOC1 (apolipoprotein C1)
- APOE (apolipoprotein E)
- ATXN2 (ataxin 2)
- CCSER1 (coiled-coil serine rich protein 1)
- CDKN2B (cyclin dependent kinase inhibitor 2B)
- CMIP (c-Maf inducing protein)
- COL4A1 (collagen type IV alpha 1 chain)
- IGF2R (insulin like growth factor 2 receptor)
- LPA (lipoprotein(a))
- MIA3 (MIA SH3 domain ER export factor 3)
- PDGFD (platelet derived growth factor D)
- PSRC1 (proline and serine rich coiled-coil 1)
- RPS6KA5 (ribosomal protein S6 kinase A5)
- STAG1 (STAG1 cohesin complex component)
- ZNF652 (zinc finger protein 652)
